# lichen

Organism: Homo sapiens
Source: Harmonizome dataset GeneRIF Biological Term Annotations
Set type: biological term
Association: gene-biological term associations from literature-supported statements describing functions of genes
Measurement: association by literature curation

Genes (89):
- DAPK1 (death associated protein kinase 1)
- CDKN2A (cyclin dependent kinase inhibitor 2A)
- FASLG (Fas ligand)
- CCL5 (C-C motif chemokine ligand 5)
- TGFBR2 (transforming growth factor beta receptor 2)
- TLR2 (toll like receptor 2)
- IL1B (interleukin 1 beta)
- HLA-DRB1 (major histocompatibility complex, class II, DR beta 1)
- PPARG (peroxisome proliferator activated receptor gamma)
- KRAS (KRas proto-oncogene, GTPase)
- DCN (decorin)
- CEACAM1 (CEA cell adhesion molecule 1)
- DNMT3B (DNA methyltransferase 3 beta)
- TGFBR1 (transforming growth factor beta receptor 1)
- TGFB1 (transforming growth factor beta 1)
- MMP3 (matrix metallopeptidase 3)
- MMP9 (matrix metallopeptidase 9)
- CASP3 (caspase 3)
- DNMT1 (DNA methyltransferase 1)
- CXCR3 (C-X-C motif chemokine receptor 3)
- EGFR (epidermal growth factor receptor)
- TLR1 (toll like receptor 1)
- CXCL10 (C-X-C motif chemokine ligand 10)
- KRT19 (keratin 19)
- BAX (BCL2 associated X, apoptosis regulator)
- CD27 (CD27 molecule)
- SPP1 (secreted phosphoprotein 1)
- CYP2D6 (cytochrome P450 family 2 subfamily D member 6 (gene/pseudogene))
- CCR5 (C-C motif chemokine receptor 5)
- TIMP1 (TIMP metallopeptidase inhibitor 1)
- PDPN (podoplanin)
- TIMP2 (TIMP metallopeptidase inhibitor 2)
- TP53 (tumor protein p53)
- SLC26A4 (solute carrier family 26 member 4)
- TNFRSF1B (TNF receptor superfamily member 1B)
- FOXP3 (forkhead box P3)
- TLR4 (toll like receptor 4)
- BCL2 (BCL2 apoptosis regulator)
- CCND1 (cyclin D1)
- DDIT4 (DNA damage inducible transcript 4)
- KRT10 (keratin 10)
- SMAD7 (SMAD family member 7)
- TAC1 (tachykinin precursor 1)
- CD44 (CD44 molecule (IN blood group))
- TOP2A (DNA topoisomerase II alpha)
- TNF (tumor necrosis factor)
- GZMB (granzyme B)
- CIITA (class II major histocompatibility complex transactivator)
- MIR146A (microRNA 146a)
- VEGFA (vascular endothelial growth factor A)
- MBL2 (mannose binding lectin 2)
- CD38 (CD38 molecule)
- CKS1B (CDC28 protein kinase regulatory subunit 1B)
- TRAF2 (TNF receptor associated factor 2)
- MMP14 (matrix metallopeptidase 14)
- MMP2 (matrix metallopeptidase 2)
- IFNG (interferon gamma)
- HIF1A (hypoxia inducible factor 1 subunit alpha)
- TRPM8 (transient receptor potential cation channel subfamily M member 8)
- IL6 (interleukin 6)
- NTRK1 (neurotrophic receptor tyrosine kinase 1)
- PCNA (proliferating cell nuclear antigen)
- CDK4 (cyclin dependent kinase 4)
- IDO1 (indoleamine 2,3-dioxygenase 1)
- SDC1 (syndecan 1)
- NGFR (nerve growth factor receptor)
- KRT14 (keratin 14)
- BIRC5 (baculoviral IAP repeat containing 5)
- ALDH1A1 (aldehyde dehydrogenase 1 family member A1)
- TACR1 (tachykinin receptor 1)
- ABCG2 (ATP binding cassette subfamily G member 2 (JR blood group))
- DEFB4A (defensin beta 4A)
- PDCD1 (programmed cell death 1)
- DEFB103B (defensin beta 103B)
- NGF (nerve growth factor)
- JUN (Jun proto-oncogene, AP-1 transcription factor subunit)
- TLR9 (toll like receptor 9)
- CD14 (CD14 molecule)
- HMBS (hydroxymethylbilane synthase)
- FAS (Fas cell surface death receptor)
- MIR155 (microRNA 155)
- IL18 (interleukin 18)
- CXCL8 (C-X-C motif chemokine ligand 8)
- IL10 (interleukin 10)
- CD274 (CD274 molecule)
- ICAM1 (intercellular adhesion molecule 1)
- RELA (RELA proto-oncogene, NF-kB subunit)
- IL4 (interleukin 4)
- KRT13 (keratin 13)
